Polysyndactyly cardiac malformation
Homo sapiens, Enrichr library Rare Diseases AutoRIF Gene Lists

Set type: genes associated with a disease
Resource: https://amp.pharm.mssm.edu/geneshot/

Genes (104):
- SLC8A2 (solute carrier family 8 member A2)
- EVX2 (even-skipped homeobox 2)
- CACNA1C (calcium voltage-gated channel subunit alpha1 C)
- PTER (phosphotriesterase related)
- CTNND2 (catenin delta 2)
- TAFAZZIN (tafazzin, phospholipid-lysophospholipid transacylase)
- FREM2 (FRAS1 related extracellular matrix 2)
- CA2 (carbonic anhydrase 2)
- ARHGAP35 (Rho GTPase activating protein 35)
- NAV1 (neuron navigator 1)
- KIF7 (kinesin family member 7)
- KCNE2 (potassium voltage-gated channel subfamily E regulatory subunit 2)
- ACTG1 (actin gamma 1)
- SCN5A (sodium voltage-gated channel alpha subunit 5)
- RET (ret proto-oncogene)
- CCNQ (cyclin Q)
- MYC (MYC proto-oncogene, bHLH transcription factor)
- YY1 (YY1 transcription factor)
- BCL6 (BCL6 transcription repressor)
- TRIO (trio Rho guanine nucleotide exchange factor)
- CTNNA3 (catenin alpha 3)
- SHH (sonic hedgehog signaling molecule)
- DHCR7 (7-dehydrocholesterol reductase)
- DHX34 (DExH-box helicase 34)
- CHD7 (chromodomain helicase DNA binding protein 7)
- MSX2 (msh homeobox 2)
- AGA (aspartylglucosaminidase)
- TBX5 (T-box transcription factor 5)
- IHH (Indian hedgehog signaling molecule)
- CACNA1S (calcium voltage-gated channel subunit alpha1 S)
- FRAS1 (Fraser extracellular matrix complex subunit 1)
- STRA6 (signaling receptor and transporter of retinol STRA6)
- BCOR (BCL6 corepressor)
- GLI3 (GLI family zinc finger 3)
- ABR (ABR activator of RhoGEF and GTPase)
- GJA1 (gap junction protein alpha 1)
- RBL2 (RB transcriptional corepressor like 2)
- TWIST1 (twist family bHLH transcription factor 1)
- KY (kyphoscoliosis peptidase)
- REV3L (REV3 like, DNA directed polymerase zeta catalytic subunit)
- INA (internexin neuronal intermediate filament protein alpha)
- PIK3CA (phosphatidylinositol-4,5-bisphosphate 3-kinase catalytic subunit alpha)
- INO80 (INO80 complex ATPase subunit)
- ATXN1 (ataxin 1)
- AKAP5 (A-kinase anchoring protein 5)
- SCN2A (sodium voltage-gated channel alpha subunit 2)
- RYR3 (ryanodine receptor 3)
- COIL (coilin)
- DLX1 (distal-less homeobox 1)
- SCD (stearoyl-CoA desaturase)
- NAPA (NSF attachment protein alpha)
- YY1AP1 (YY1 associated protein 1)
- KCNE1 (potassium voltage-gated channel subfamily E regulatory subunit 1)
- MID1 (midline 1)
- MOS (MOS proto-oncogene, serine/threonine kinase)
- RYR2 (ryanodine receptor 2)
- FGFR3 (fibroblast growth factor receptor 3)
- PKP2 (plakophilin 2)
- REN (renin)
- DOLK (dolichol kinase)
- WDPCP (WD repeat containing planar cell polarity effector)
- NPAS1 (neuronal PAS domain protein 1)
- GJC2 (gap junction protein gamma 2)
- RYR1 (ryanodine receptor 1)
- BLTP1 (bridge-like lipid transfer protein family member 1)
- MYCN (MYCN proto-oncogene, bHLH transcription factor)
- RBM10 (RNA binding motif protein 10)
- CHAT (choline O-acetyltransferase)
- MEIS3 (Meis homeobox 3)
- VWF (von Willebrand factor)
- STAR (steroidogenic acute regulatory protein)
- SCN1A (sodium voltage-gated channel alpha subunit 1)
- CAV1 (caveolin 1)
- ALX4 (ALX homeobox 4)
- SLA (Src like adaptor)
- FGFR2 (fibroblast growth factor receptor 2)
- CHD2 (chromodomain helicase DNA binding protein 2)
- MEGF8 (multiple EGF like domains 8)
- ROR2 (ROR family WNT receptor 2)
- NIPBL (NIPBL cohesin loading factor)
- CDK5 (cyclin dependent kinase 5)
- HOXD13 (homeobox D13)
- CRIM1 (cysteine rich transmembrane BMP regulator 1)
- FH (fumarate hydratase)
- MSX1 (msh homeobox 1)
- MKKS (MKKS centrosomal shuttling protein)
- POLI (DNA polymerase iota)
- RAB23 (RAB23, member RAS oncogene family)
- FGFR1 (fibroblast growth factor receptor 1)
- KCNH2 (potassium voltage-gated channel subfamily H member 2)
- NODAL (nodal growth differentiation factor)
- CDKN1A (cyclin dependent kinase inhibitor 1A)
- MEIS2 (Meis homeobox 2)
- PIP (prolactin induced protein)
- KCNQ1 (potassium voltage-gated channel subfamily Q member 1)
- CASQ2 (calsequestrin 2)
- EFNB1 (ephrin B1)
- EVC (EvC ciliary complex subunit 1)
- KCNJ2 (potassium inwardly rectifying channel subfamily J member 2)
- DLX2 (distal-less homeobox 2)
- WT1 (WT1 transcription factor)
- AKTIP (AKT interacting protein)
- GPC3 (glypican 3)
- IRF6 (interferon regulatory factor 6)
